Organism: Homo sapiens
Source: Rat Genome Database Pathway Ontology annotations
Evidence codes: TAS traceable author statement

Genes annotated directly (7):
- SIRT1 (sirtuin 1): TAS PMID:26785480
- SIRT2 (sirtuin 2): TAS PMID:26785480
- SIRT3 (sirtuin 3): TAS PMID:26785480
- SIRT4 (sirtuin 4): TAS PMID:26785480
- SIRT5 (sirtuin 5): TAS PMID:26785480
- SIRT6 (sirtuin 6): TAS PMID:26785480
- SIRT7 (sirtuin 7): TAS PMID:26785480

Pathway: Sirtuin mediated pathway
Sirtuins belong to the class III deacetylases that carry out NAD-dependent deacetylation and other activities. They are sensors of NAD/NAM ratio and play important roles in cellular homeostasis.
Identifier: PW:0002584
Parent terms: is a nicotinamide adenine nucleotide utilization pathway
